positive regulation of transcription by RNA polymerase II
Nakaseomyces glabratus CBS 138, Gene Ontology annotations

Any process that activates or increases the frequency, rate or extent of transcription from an RNA polymerase II promoter.

Identifier: GO:0045944
Synonyms: activation of transcription from RNA polymerase II promoter; positive regulation of transcription from Pol II promoter; positive regulation of transcription from RNA polymerase II promoter; stimulation of transcription from RNA polymerase II promoter; up regulation of transcription from RNA polymerase II promoter; up-regulation of transcription from RNA polymerase II promoter
Parent terms: is a regulation of transcription by RNA polymerase II; is a positive regulation of DNA-templated transcription
Regulates: positively regulates transcription by RNA polymerase II
Child terms with annotated genes: positive regulation of transcription elongation by RNA polymerase II (2); positive regulation of transcription initiation by RNA polymerase II (3)
Aspect: biological process
Evidence codes: IDA direct assay; IEA electronic annotation; IGI genetic interaction; IMP mutant phenotype; ISA sequence alignment

Genes annotated directly (7):
- UPC2A: acts upstream of or within, IMP PMID:21199190
- TOG1: acts upstream of or within, IMP PMID:33135521
- RPN4 (stress-regulated transcription factor RPN4): acts upstream of or within, IDA PMID:32571817
- PDR1 (drug-responsive transcription factor PDR1): acts upstream of or within, IMP PMID:21131438; IGI with SGD:S000002981 PMID:16569856; ISA PMID:16569856
- PDC2 (Pdc2p): acts upstream of or within, IMP PMID:37285346
- GLN3 (nitrogen-responsive transcriptional regulator GLN3): acts upstream of or within, IMP PMID:33879640
- SET1 (histone methyltransferase SET1): acts upstream of or within, IMP PMID:35471041

Genes annotated directly: acts upstream of or within, IEA (16):
YPK2, CAGL0D02992g, SNF1, CAGL0D02002g, AP1, STB5, CAGL0I06985g, CAGL0H03751g, CAGL0J04400g, SKN7, CAGL0K02343g, TSA1, CAGL0M11286g, CAGL0J11638g, CAGL0L12650g, MCM1

Further genes annotated to more specific terms (4):
CAGL0B04037g CAGL0D05478g CAGL0F06039g CAGL0H10318g
